Human rhinovirus A71 1D
Homo sapiens, Enrichr library Virus-Host PPI P-HIPSTer 2020

Set type: human proteins that interact, or are predicted to interact, with a virus or viral protein
Resource: http://phipster.org/

Genes (27):
SUMO2, NPM1, YWHAG, UBD, BAG3, EP300, VCAM1, ICAM1, FN1, YWHAH, GRB2, CSNK2A1, SFN, HSPA5, YWHAB, SRPK2, YWHAQ, EZR, STAT3, YWHAZ, STAT1, PFAS, SRC, VARS1, ELAVL1,
APP, YWHAE
